# positive regulation of pigment cell differentiation

Organism: Bos taurus
Source: Gene Ontology annotations
Aspect: biological process
Evidence codes: IEA electronic annotation; ISS sequence or structural similarity

Any process that activates or increases the frequency, rate or extent of pigment cell differentiation.

Genes annotated directly (1):
- BLOC1S6 (biogenesis of lysosomal organelles complex 1 subunit 6): involved in, ISS; IEA

Identifier: GO:0050942
Synonyms: up regulation of pigment cell differentiation; up-regulation of pigment cell differentiation; upregulation of pigment cell differentiation
Parent terms: is a positive regulation of cell differentiation; is a positive regulation of developmental pigmentation; is a regulation of pigment cell differentiation
Regulates: positively regulates pigment cell differentiation
